# checkpoint clamp complex

Organism: Homo sapiens
Source: Harmonizome dataset COMPARTMENTS Text-mining Protein Localization Evidence Scores
Set type: cellular component
Association: protein-cellular component associations from automated text-mining of biomedical literature
Measurement: association by text-mining

Conserved heterotrimeric complex of PCNA-like proteins that is loaded onto DNA at sites of DNA damage. (Gene Ontology, GO_0030896)

Genes (92):
RAD17, RAD9A, HUS1, FLVCR2, TOPBP1, FETUB, DOCK11, RFC2, RFC3, RFC4, ZNF83, RFC5, ATRIP, FBN2, PCNA, RFC1, SBK1, ITGA2, ATR, ATP5ME, APEX1, AGA, MFSD2A, MPG, REV3L,
S100A12, MTHFS, RAD18, SERPINB3, CCNC, MUTYH, HSPA1L, POLE, TRIT1, CHEK1, COX6A2, TNFRSF11A, GLYAT, DDX21, MFRP, SLC2A4, POLA1, MTRR, F2, UGCG, POLD1, EXO1, ATAD5, ATM, MTHFR,
FPGS, UBE2V2, GCG, PCCA, QARS, GGA3, INSIG2, MYCL, NFATC4, PITX1, KLK15, PDP1, GAA, RUNX1T1, MANF, POLH, SLC3A1, C4A, REV1, APOA4, INSIG1, CLCA4, SLC25A3, DNA2, NPEPPS,
IFNGR1, CRYGS, HSPA1B, SLC25A20, CLCA2, APOA5, CLCA1, PRIM1, CRYGD, ERCC2, CBS, STN1, PRKAR1A, SOD3, GGT1, CA13, CDC7
